GO term: GDP phosphatase activity
Species: Arabidopsis thaliana
Database: Gene Ontology annotations
Description: Catalysis of the reaction: GDP + H2O = GMP + phosphate.
Identifier: GO:0004382
Synonyms: guanosine diphosphatase activity; guanosine-diphosphatase activity
Parent terms: is a nucleoside diphosphate phosphatase activity
Aspect: molecular function
Evidence codes: IDA direct assay

Genes annotated directly (1):
- APY1 (apyrase 1): enables, IDA PMID:22849572
